Compound: L-655708
Species: Homo sapiens
Database: DSigDB
Evidence: Therapeutic Target Database

Inhibitor (4):
GABRA2 GABRA5 GABRG2 GABRA3
